Scomber australasicus: curated Gene Ontology annotations
Source: UniProt-GOA
Evidence codes: EXP inferred from experiment; ISS sequence or structural similarity

L-histidine N-acetyltransferase activity (molecular function, GO:0047981)
- hisat (Histidine N-acetyltransferase): enables, EXP PMID:24121108; enables, ISS
